microRNA set: DKK1
Species: Homo sapiens
Database: miEAA, NPInter mature

microRNAs (2):
- hsa-miR-217-5p
- hsa-miR-6783-3p
